# muscle cell cellular homeostasis (GO:0046716)

Organism: Danio rerio
Source: FishEnrichr library GO Biological Process GeneRIF Predicted zscore
Set type: genes predicted for the term from their co-expression with genes already linked to it

Genes (84):
actc2, actn2b, ahr2, aqp8a.1, atp1a2a, avpr1aa, bmp10, cap2, cav1, cav3, cavin1b, ccdc80, cdh5, dlst, dtnba, dusp6, epas1b, foxo4, fxyd3, gapdh, gas6, gata5, gna12a, heg1, hspb11,
hspb7, hspg2, igf2b, il6st, inppl1a, itga5, itgb1a, jam3b, kcnh6a, ldb3a, lrrc39, ltbp3, macf1a, mcamb, mef2ca, mical2a, msrb3, mustn1b, myh10, mylpfa, myo18aa, myo18ab, myo1cb, myo1ea, nkx2-5,
nme2b.2, nppa, nppb, pdlim7, pgk1, pkd2, popdc1, popdc2, ppp2r3a, rbm24a, rhoua, rnf207b, rock2a, sdc2, smad1, smyd1b, stac3, svep1, tbx20, tbx5a, tgfb2, tgfb3, tmod4, tnnt2a, tpm4a,
trim63a, trpv4, unc45b, uqcrb, vclb, vdac2, wnk1b, zbtb4, zeb1b
